Organism: Candida dubliniensis CD36
Source: Gene Ontology annotations
Aspect: cellular component
Evidence codes: IEA electronic annotation

Genes annotated directly: located in, IEA (27):
- BUD6 (Bud6p)
- CD36_04880 (amino acid transporter)
- CD36_12670 (SNAP receptor)
- CD36_60210 (ubiquitin-conjugating protein)
- CDC24 (Rho family guanine nucleotide exchange factor)
- CDC42 (Rho family GTPase)
- CKA1 (casein kinase 2 catalytic subunit)
- CRN1 (Crn1p)
- CST20 (mitogen-activated protein kinase kinase kinase kinase)
- GIM5 (Gim5p)
- GLC7 (type 1 serine/threonine-protein phosphatase catalytic subunit)
- GSC1 (1,3-beta-glucan synthase)
- HST7 (mitogen-activated protein kinase kinase)
- KIP2 (Kip2p)
- MYO2 (myosin 2)
- MYO5 (myosin 5)
- RCY1 (Rcy1p)
- RGD1 (Rgd1p)
- ROM2 (Rho family guanine nucleotide exchange factor)
- RTS1 (protein phosphatase 2A regulatory subunit)
- SAC7 (Sac7p)
- SEC10 (exocyst subunit)
- SEC14 (phosphatidylinositol/phosphatidylcholine transfer protein)
- SEC6 (SNARE-binding exocyst subunit)
- SEC8 (exocyst subunit)
- SSO2 (syntaxin)
- STE11 (mitogen-activated protein kinase kinase kinase)

Further genes annotated to more specific terms (42):
- ACF2 (Acf2p)
- ACT1 (actin)
- ARC15 (Arc15p)
- ARP2 (actin-related protein 2)
- ARP3 (actin-related protein 3)
- BEM1 (phosphatidylinositol-3-phosphate-binding protein)
- CAS4 (Cas4p)
- CBK1 (serine/threonine protein kinase)
- CD36_06270 (uncharacterized protein)
- CD36_10560 (microtubule-binding protein)
- CD36_13040 (17-beta-hydroxysteroid dehydrogenase-like protein)
- CD36_21070 (uncharacterized protein)
- CD36_32810 (uncharacterized protein)
- CD36_41840 (F-actin-capping protein subunit beta)
- CD36_73140 (Arf family guanine nucleotide exchange factor)
- CD36_87380 (uncharacterized protein)
- CD36_87640 (uncharacterized protein)
- CMD1 (calmodulin)
- CSC25 (Ras family guanine nucleotide exchange factor)
- ENG1 (endo-1,3(4)-beta-glucanase)
- FLC2 (flavin adenine dinucleotide transporter)
- HOF1 (formin-binding protein)
- KIN2 (serine/threonine protein kinase)
- LRG1 (Lrg1p)
- NCE102 (Nce102p)
- PFY1 (profilin)
- PHR2 (1,3-beta-glucanosyltransferase)
- PTR22 (Ptr22p)
- RAS1 (Ras family GTPase)
- RGA2 (Rga2p)
- RHO1 (Rho family GTPase)
- RHO2 (Rho family GTPase)
- RVS161 (amphiphysin-like protein)
- SEC2 (guanine nucleotide exchange factor)
- SLA2 (Sla2p)
- SLM2 (phosphatidylinositol 4,5-bisphosphate-binding protein)
- SRV2 (adenylate cyclase-binding protein)
- STE3 (Ste3p)
- TPM2 (tropomyosin)
- TUB4 (gamma-tubulin)
- WSC1 (Wsc1p)
- XOG1 (glucan 1,3-beta-glucosidase)

GO term: cell tip
The region at the end of the longest axis of a cylindrical or elongated cell.
Identifier: GO:0051286
Synonyms: cell end
Parent terms: is a cell pole
Child terms with annotated genes: plasma membrane of cell tip (5); growing cell tip (20); non-growing cell tip (3); mating projection tip (21); cell cortex of cell tip (31)
